sperm head-tail coupling apparatus (GO:0120212)
Mus musculus, miEAA, GO Annotations indirect mature

microRNAs (1):
mmu-miR-124-3p
